translation
Sus scrofa, Gene Ontology annotations

The cellular metabolic process in which a protein is formed, using the sequence of a mature mRNA or circRNA molecule to specify the sequence of amino acids in a polypeptide chain. Translation is mediated by the ribosome, and begins with the formation of a ternary complex between aminoacylated initiator methionine tRNA, GTP, and initiation factor 2, which subsequently associates with the small subunit of the ribosome and an mRNA or circRNA. Translation ends with the release of a polypeptide chain from the ribosome.

Identifier: GO:0006412
Synonyms: protein translation
Parent terms: is a macromolecule biosynthetic process; is a protein metabolic process; part of protein biosynthetic process
Child terms with annotated genes: cytoplasmic translation (150); translational initiation (54); translational elongation (56); translational termination (10); tRNA aminoacylation for protein translation (42); mitochondrial translation (45); translation at synapse (1); maintenance of translational fidelity (4)
Aspect: biological process
Evidence codes: IBA biological aspect of ancestor; IEA electronic annotation; ISS sequence or structural similarity

Genes annotated directly (2):
- RPS23 (ribosomal protein S23): involved in, IEA; IBA; ISS
- MRPL41 (mitochondrial ribosomal protein L41): involved in, IBA; IEA

Genes annotated directly: involved in, IEA (250):
A0A286ZI20, A0A286ZJ84, A0A286ZLG7, A0A286ZPT4, A0A286ZYG1, A0A287A0X9, A0A287A0Y8, A0A287A3F6, A0A287A730, A0A287AAN1, A0A287AF12, A0A287AQP3, A0A287ARH8, A0A287ATQ7, A0A287AW71, A0A287AWW2, A0A287AZ41, A0A287B0X4, A0A287B153, A0A287B539, A0A287B5R7, A0A287B8F8, A0A287BAK0, A0A287BCR5, A0A287BKA7,
A0A287BKV8, A0A287BLX7, A0A287BM12, A0A287BPA1, A0A287BRC7, A0A287BRE8, A0A287BRW3, A0A4X1T5S0, A0A4X1TAM1, A0A4X1TC40, A0A4X1TRA8, A0A4X1U758, A0A4X1UV19, A0A4X1VT12, A0A5G2QBW0, A0A5G2QHB8, A0A5G2QUR2, A0A5G2QVN8, A0A8D0PPM8, A0A8D0VK21, A0A8D1GXN2, A0A8D1HCE4, A0A8D1WB16, A0A8W4F6S6, A0A8W4F774,
A0A8W4F7A6, A0A8W4F7D1, A0A8W4F7J1, A0A8W4F7Y1, A0A8W4F8C7, A0A8W4F8G1, A0A8W4F9H8, A0A8W4FAV9, A0A8W4FB12, A0A8W4FBF3, A0A8W4FDH2, A0A8W4FDX6, A0A8W4FE05, A0A8W4FE75, A0A8W4FEC2, A0A8W4FEF6, A0A8W4FEG7, A0A8W4FEU4, A0A8W4FF74, A0A8W4FFM0, A0A8W4FFU5, A0A8W4FGN7, A0A8W4FH30, A0A8W4FH69, A0A8W4FHC2,
A0A8W4FHC3, A0A8W4FI33, A0A8W4FIA5, A0A8W4FIH6, A0A8W4FIK3, A0A8W4FIN6, A0A8W4FJ61, A0A8W4FJD6, A0A8W4FJH4, A0A8W4FJS7, A0A8W4FKD0, A0A8W4FKH5, A0A8W4FKY3, A0A8W4FL27, A0A8W4FL31, A0A8W4FLW0, A0A8W4FLW2, A0A8W4FM16, A0A8W4FMI9, A0A8W4FMK5, A0A8W4FNM9, A0A8W4FNS5, A0A8W4FNS9, A0A8W4FNU7, A0A8W4FP10,
A0A8W4FP36, A0A8W4FP38, A0A8W4FQ15, A0A8W4FQ81, A0A8W4FQJ6, A0A8W4FR24, A0ACM8RFF0, ABCE1, ATM, CPEB2, CPEB3, CPEB4, EEF1G, EEF2, EIF1AD, EIF1AX, EIF1AY, EIF2A, EIF2B3, EIF4G1, EPRS1, F1RGC0, F1RJ35, F1RPY4, F1S2I6,
F1S4M2, F1SB47, F1SLI2, F1SML8, F1SMQ1, F1SNB6, F1SRB7, F1SUN6, F2Z522, F2Z5U0, FAU, GFM1, GFM2, GUF1, I3L8K3, LOC100155659, LOC100514137, LOC100627129, LOC100739087, LOC102163847, LOC110261249, METTL17, MRPL1, MRPL13, MRPL14,
MRPL15, MRPL16, MRPL17, MRPL18, MRPL19, MRPL2, MRPL20, MRPL21, MRPL23, MRPL3, MRPL32, MRPL33, MRPL34, MRPL35, MRPL36, MRPL37, MRPL4, MRPL47, MRPL49, MRPL9, MRPS14, MRPS15, MRPS17, MRPS18A, MRPS18B,
MRPS18C, MRPS2, MRPS21, MRPS23, MRPS30, MRPS5, MRPS6, MRPS9, MRRF, NARS1, QARS1, QRSL1, RPL10A, RPL13, RPL13A, RPL14, RPL15, RPL17, RPL18, RPL18A, RPL19, RPL21, RPL22, RPL22L1, RPL23,
RPL23A, RPL26, RPL26L1, RPL27, RPL28, RPL29, RPL31, RPL32, RPL34, RPL35, RPL35A, RPL36, RPL36A, RPL36AL, RPL37, RPL37A, RPL38, RPL39, RPL4, RPL5, RPL6, RPL8, RPL9, RPLP1, RPS11,
RPS12, RPS13, RPS15, RPS15A, RPS16, RPS17, RPS18, RPS19, RPS2, RPS20, RPS21, RPS24, RPS26, RPS27A, RPS28, RPS29, RPS3, RPS6, RPS7, RPS8, RPS9, RPSA, SEPSECS, UBA52, WARS1

Genes annotated directly: involved in, IBA (12):
A0A5G2RDX8 EEF1A1 GSPT1 GSPT2 HBS1L LOC100514912 LOC100620900 MRPL51 MRPL52 MRPL55 RARS1 SRBD1

Genes annotated directly: involved in, IEA; IBA (35):
MRPS7 A0A8W4FKQ6 I3LMI4 A0A286ZZT1 A0A8W4FF16 RPS3A LOC100525613 A0A8W4F8S1 RPS27 MRPL24 LOC102162472 RPL11 A0A286ZN03 RPL3 RPL12 RPS27L A0A8W4F6T5 A0A286ZWW9 MRPL22 RPS5 LOC110262272 MRPS11 MRPL11 A0A8W4FJT2 RPS4X
A0A8W4FLX1 A0A8D0MS13 RPS14 A0A286ZLV4 RPL3L RPL10 MRPL12 MRPL30 RPL10L I3LBH4

Complexes and other annotated entities (243):
- CP tRNAPhe, mitochondrial from Sus scrofa (PDB 6GB2, chain BB): involved in, IEA
- lncRNA (ENSSSCG00000041085.2): involved in, IEA
- lncRNA (ENSSSCG00000043129.2): involved in, IEA
- lncRNA (ENSSSCG00000043167.1): involved in, IEA
- lncRNA (ENSSSCG00000048604.2): involved in, IEA
- lncRNA (ENSSSCG00000049261.2): involved in, IEA
- lncRNA (ENSSSCG00000050499.2): involved in, IEA
- lncRNA (ENSSSCG00000052076.1): involved in, IEA
- lncRNA (ENSSSCG00000052803.1): involved in, IEA
- lncRNA (ENSSSCG00000053326.1): involved in, IEA
- lncRNA (ENSSSCG00000053684.1): involved in, IEA
- lncRNA (ENSSSCG00000054833.1): involved in, IEA
- lncRNA (ENSSSCG00000055673.1): involved in, IEA
- lncRNA (ENSSSCG00000055862.1): involved in, IEA
- lncRNA (ENSSSCG00000056954.1): involved in, IEA
- lncRNA (ENSSSCG00000056957.1): involved in, IEA
- lncRNA (ENSSSCG00000057639.1): involved in, IEA
- lncRNA (ENSSSCG00000058271.1): involved in, IEA
- lncRNA (ENSSSCG00000059276.1): involved in, IEA
- lncRNA (ENSSSCG00000059481.1): involved in, IEA
- lncRNA (ENSSSCG00000059817.1): involved in, IEA
- lncRNA (ENSSSCG00000061428.1): involved in, IEA
- lncRNA (ENSSSCG00000061726.1): involved in, IEA
- lncRNA (ENSSSCG00000062097.1): involved in, IEA
- lncRNA (ENSSSCG00005001834.1): involved in, IEA
- lncRNA (ENSSSCG00005002575.1): involved in, IEA
- lncRNA (ENSSSCG00005005571.1): involved in, IEA
- lncRNA (ENSSSCG00005008358.1): involved in, IEA
- lncRNA (ENSSSCG00005009075.1): involved in, IEA
- lncRNA (ENSSSCG00005012724.1): involved in, IEA
- lncRNA (ENSSSCG00005012737.1): involved in, IEA
- lncRNA (ENSSSCG00005019125.1): involved in, IEA
- lncRNA (ENSSSCG00005020537.1): involved in, IEA
- lncRNA (ENSSSCG00005020539.1): involved in, IEA
- lncRNA (ENSSSCG00005021729.1): involved in, IEA
- lncRNA (ENSSSCG00005023734.1): involved in, IEA
- lncRNA (ENSSSCG00005023868.1): involved in, IEA
- lncRNA (ENSSSCG00005024746.1): involved in, IEA
- lncRNA (ENSSSCG00005027641.1): involved in, IEA
- lncRNA (ENSSSCG00005031222.1): involved in, IEA
- lncRNA (ENSSSCG00005032797.1): involved in, IEA
- lncRNA (ENSSSCG00005034806.1): involved in, IEA
- lncRNA (ENSSSCG00005034812.1): involved in, IEA
- lncRNA (ENSSSCG00005040245.1): involved in, IEA
- lncRNA (ENSSSCG00005041284.1): involved in, IEA
- lncRNA (ENSSSCG00005042099.1): involved in, IEA
- lncRNA (ENSSSCG00015004475.1): involved in, IEA
- lncRNA (ENSSSCG00015005710.1): involved in, IEA
- lncRNA (ENSSSCG00015014111.1): involved in, IEA
- lncRNA (ENSSSCG00015014187.1): involved in, IEA
- lncRNA (ENSSSCG00015016284.1): involved in, IEA
- lncRNA (ENSSSCG00015016853.1): involved in, IEA
- lncRNA (ENSSSCG00015017734.1): involved in, IEA
- lncRNA (ENSSSCG00015023209.1): involved in, IEA
- lncRNA (ENSSSCG00015026769.1): involved in, IEA
- lncRNA (ENSSSCG00015028246.1): involved in, IEA
- lncRNA (ENSSSCG00015029373.1): involved in, IEA
- lncRNA (ENSSSCG00015038217.1): involved in, IEA
- lncRNA (ENSSSCG00015043036.1): involved in, IEA
- lncRNA (ENSSSCG00015046499.1): involved in, IEA
- lncRNA (ENSSSCG00015054476.1): involved in, IEA
- lncRNA (ENSSSCG00015055263.1): involved in, IEA
- lncRNA (ENSSSCG00015055832.1): involved in, IEA
- lncRNA (ENSSSCG00015057185.1): involved in, IEA
- lncRNA (ENSSSCG00015057207.1): involved in, IEA
- lncRNA (ENSSSCG00015064789.1): involved in, IEA
- lncRNA (ENSSSCG00015068428.1): involved in, IEA
- lncRNA (ENSSSCG00015070143.1): involved in, IEA
- lncRNA (ENSSSCG00015070166.1): involved in, IEA
- lncRNA (ENSSSCG00025001523.1): involved in, IEA
- lncRNA (ENSSSCG00025001646.1): involved in, IEA
- lncRNA (ENSSSCG00025003134.1): involved in, IEA
- lncRNA (ENSSSCG00025011151.1): involved in, IEA
- lncRNA (ENSSSCG00025014237.1): involved in, IEA
- lncRNA (ENSSSCG00025015215.1): involved in, IEA
- lncRNA (ENSSSCG00025019537.1): involved in, IEA
- lncRNA (ENSSSCG00025026279.1): involved in, IEA
- lncRNA (ENSSSCG00025052409.1): involved in, IEA
- lncRNA (ENSSSCG00025053686.1): involved in, IEA
- lncRNA (ENSSSCG00025054563.1): involved in, IEA
- lncRNA (ENSSSCG00025054666.1): involved in, IEA
- lncRNA (ENSSSCG00025061297.1): involved in, IEA
- lncRNA (ENSSSCG00025067563.1): involved in, IEA
- lncRNA (ENSSSCG00025073687.1): involved in, IEA
- lncRNA (ENSSSCG00025077490.1): involved in, IEA
- lncRNA (ENSSSCG00025077645.1): involved in, IEA
- lncRNA (ENSSSCG00030011360.1): involved in, IEA
- lncRNA (ENSSSCG00030025757.1): involved in, IEA
- lncRNA (ENSSSCG00030025916.1): involved in, IEA
- lncRNA (ENSSSCG00030031878.1): involved in, IEA
- lncRNA (ENSSSCG00030032216.1): involved in, IEA
- lncRNA (ENSSSCG00030042474.1): involved in, IEA
- lncRNA (ENSSSCG00030047631.1): involved in, IEA
- lncRNA (ENSSSCG00030053229.1): involved in, IEA
- lncRNA (ENSSSCG00030062143.1): involved in, IEA
- lncRNA (ENSSSCG00030064277.1): involved in, IEA
- lncRNA (ENSSSCG00030064761.1): involved in, IEA
- lncRNA (ENSSSCG00030073309.1): involved in, IEA
- lncRNA (ENSSSCG00035003480.1): involved in, IEA
- lncRNA (ENSSSCG00035003884.1): involved in, IEA
- lncRNA (ENSSSCG00035007641.1): involved in, IEA
- lncRNA (ENSSSCG00035009803.1): involved in, IEA
- lncRNA (ENSSSCG00035011789.1): involved in, IEA
- lncRNA (ENSSSCG00035015887.1): involved in, IEA
- lncRNA (ENSSSCG00035031703.1): involved in, IEA
- lncRNA (ENSSSCG00035031743.1): involved in, IEA
- lncRNA (ENSSSCG00035042465.1): involved in, IEA
- lncRNA (ENSSSCG00035044704.1, ENSSSCG00055019803.1): involved in, IEA
- lncRNA (ENSSSCG00035046999.1, ENSSSCG00065062865.1): involved in, IEA
- lncRNA (ENSSSCG00035053094.1): involved in, IEA
- lncRNA (ENSSSCG00035065528.1): involved in, IEA
- lncRNA (ENSSSCG00035066619.1): involved in, IEA
- lncRNA (ENSSSCG00035077920.1): involved in, IEA
- lncRNA (ENSSSCG00040007060.1): involved in, IEA
- lncRNA (ENSSSCG00040007457.1): involved in, IEA
- lncRNA (ENSSSCG00040007661.1): involved in, IEA
- lncRNA (ENSSSCG00040008020.1): involved in, IEA
- lncRNA (ENSSSCG00040019616.1): involved in, IEA
- lncRNA (ENSSSCG00040026889.1): involved in, IEA
- lncRNA (ENSSSCG00040029845.1): involved in, IEA
- lncRNA (ENSSSCG00040031146.1): involved in, IEA
- lncRNA (ENSSSCG00040034997.1): involved in, IEA
- lncRNA (ENSSSCG00040042483.1): involved in, IEA
- lncRNA (ENSSSCG00040048002.1): involved in, IEA
- lncRNA (ENSSSCG00040057574.1): involved in, IEA
- lncRNA (ENSSSCG00045002970.1): involved in, IEA
- lncRNA (ENSSSCG00045003954.1): involved in, IEA
- lncRNA (ENSSSCG00045005701.1): involved in, IEA
- lncRNA (ENSSSCG00045010540.1): involved in, IEA
- lncRNA (ENSSSCG00045012067.1): involved in, IEA
- lncRNA (ENSSSCG00045015149.1): involved in, IEA
- lncRNA (ENSSSCG00045024971.1): involved in, IEA
- lncRNA (ENSSSCG00045025150.1): involved in, IEA
- lncRNA (ENSSSCG00045029580.1): involved in, IEA
- lncRNA (ENSSSCG00045036956.1): involved in, IEA
- lncRNA (ENSSSCG00050016790.1): involved in, IEA
- lncRNA (ENSSSCG00050018259.1): involved in, IEA
- lncRNA (ENSSSCG00050027513.1): involved in, IEA
- lncRNA (ENSSSCG00050029833.1): involved in, IEA
- lncRNA (ENSSSCG00050042847.1): involved in, IEA
- lncRNA (ENSSSCG00050043898.1): involved in, IEA
- lncRNA (ENSSSCG00050045348.1): involved in, IEA
- lncRNA (ENSSSCG00050045628.1): involved in, IEA
- lncRNA (ENSSSCG00050046346.1): involved in, IEA
- lncRNA (ENSSSCG00050046613.1): involved in, IEA
- lncRNA (ENSSSCG00050056791.1): involved in, IEA
- lncRNA (ENSSSCG00050059522.1): involved in, IEA
- lncRNA (ENSSSCG00050067882.1): involved in, IEA
- lncRNA (ENSSSCG00050071854.1): involved in, IEA
- lncRNA (ENSSSCG00055001375.1): involved in, IEA
- lncRNA (ENSSSCG00055003581.1): involved in, IEA
- lncRNA (ENSSSCG00055004015.1): involved in, IEA
- lncRNA (ENSSSCG00055007742.1): involved in, IEA
- lncRNA (ENSSSCG00055009258.1): involved in, IEA
- lncRNA (ENSSSCG00055010834.1): involved in, IEA
- lncRNA (ENSSSCG00055011039.1): involved in, IEA
- lncRNA (ENSSSCG00055016164.1): involved in, IEA
- lncRNA (ENSSSCG00055020713.1): involved in, IEA
- lncRNA (ENSSSCG00055022443.1): involved in, IEA
- lncRNA (ENSSSCG00055022927.1): involved in, IEA
- lncRNA (ENSSSCG00055023721.1): involved in, IEA
- lncRNA (ENSSSCG00055024134.1): involved in, IEA
- lncRNA (ENSSSCG00055024146.1): involved in, IEA
- lncRNA (ENSSSCG00055024163.1): involved in, IEA
- lncRNA (ENSSSCG00055024170.1): involved in, IEA
- lncRNA (ENSSSCG00055025432.1): involved in, IEA
- lncRNA (ENSSSCG00055026027.1): involved in, IEA
- lncRNA (ENSSSCG00055026123.1): involved in, IEA
- lncRNA (ENSSSCG00055030298.1): involved in, IEA
- lncRNA (ENSSSCG00055030618.1): involved in, IEA
- lncRNA (ENSSSCG00060010506.1): involved in, IEA
- lncRNA (ENSSSCG00060023767.1): involved in, IEA
- lncRNA (ENSSSCG00060025746.1): involved in, IEA
- lncRNA (ENSSSCG00060029090.1): involved in, IEA
- lncRNA (ENSSSCG00060033831.1): involved in, IEA
- lncRNA (ENSSSCG00060036601.1): involved in, IEA
- lncRNA (ENSSSCG00060049741.1): involved in, IEA
- lncRNA (ENSSSCG00060050054.1): involved in, IEA
- lncRNA (ENSSSCG00060051436.1): involved in, IEA
- lncRNA (ENSSSCG00060052614.1): involved in, IEA
- lncRNA (ENSSSCG00060053926.1): involved in, IEA
- lncRNA (ENSSSCG00060059129.1): involved in, IEA
- lncRNA (ENSSSCG00060064079.1): involved in, IEA
- lncRNA (ENSSSCG00060065606.1): involved in, IEA
- lncRNA (ENSSSCG00060066573.1): involved in, IEA
- lncRNA (ENSSSCG00060069976.1): involved in, IEA
- lncRNA (ENSSSCG00060070302.1): involved in, IEA
- lncRNA (ENSSSCG00065005543.1): involved in, IEA
- lncRNA (ENSSSCG00065015642.1): involved in, IEA
- lncRNA (ENSSSCG00065017058.1): involved in, IEA
- lncRNA (ENSSSCG00065017537.1): involved in, IEA
- lncRNA (ENSSSCG00065023152.1): involved in, IEA
- lncRNA (ENSSSCG00065035013.1): involved in, IEA
- lncRNA (ENSSSCG00065038422.1): involved in, IEA
- lncRNA (ENSSSCG00065044256.1): involved in, IEA
- lncRNA (ENSSSCG00065044864.1): involved in, IEA
- lncRNA (ENSSSCG00065048519.1): involved in, IEA
- lncRNA (ENSSSCG00065051802.1): involved in, IEA
- lncRNA (ENSSSCG00065053313.1): involved in, IEA
- lncRNA (ENSSSCG00065056654.1): involved in, IEA
- lncRNA (ENSSSCG00065059755.1): involved in, IEA
- lncRNA (ENSSSCG00065065591.1): involved in, IEA
- lncRNA (ENSSSCG00065067346.1): involved in, IEA
- lncRNA (ENSSSCG00070002734.1): involved in, IEA
- lncRNA (ENSSSCG00070008682.1): involved in, IEA
- lncRNA (ENSSSCG00070008891.1): involved in, IEA
- lncRNA (ENSSSCG00070024200.1): involved in, IEA
- lncRNA (ENSSSCG00070024851.1): involved in, IEA
- transfer RNA-Ala: involved in, IEA
- tRNA: involved in, IEA
- tRNA (ENSSSCG00000018060.1, ENSSSCG00070030620.1): involved in, IEA
- tRNA (ENSSSCG00000018064.1, ENSSSCG00070030624.1): involved in, IEA
- tRNA (ENSSSCG00000018066.1, ENSSSCG00070030626.1): involved in, IEA
- tRNA (ENSSSCG00000018067.1, ENSSSCG00070030627.1): involved in, IEA
- tRNA (ENSSSCG00000018068.3, ENSSSCG00070030628.1): involved in, IEA
- tRNA (ENSSSCG00000018071.3, ENSSSCG00070030631.1): involved in, IEA
- tRNA (ENSSSCG00000018072.1, ENSSSCG00070030632.1): involved in, IEA
- tRNA (ENSSSCG00000018073.1, ENSSSCG00070030633.1): involved in, IEA
- tRNA (ENSSSCG00000018074.1, ENSSSCG00070030634.1): involved in, IEA
- tRNA (ENSSSCG00000018076.3, ENSSSCG00070030636.1): involved in, IEA
- tRNA (ENSSSCG00000018083.1, ENSSSCG00070030643.1): involved in, IEA
- tRNA (ENSSSCG00000018088.1, ENSSSCG00070030648.1): involved in, IEA
- tRNA (ENSSSCG00000018093.3, ENSSSCG00070030653.1): involved in, IEA
- tRNA-Ala: involved in, IEA
- tRNA-Arg: involved in, IEA
- tRNA-Asn: involved in, IEA
- tRNA-Cys: involved in, IEA
- tRNA-Gln: involved in, IEA
- tRNA-Glu: involved in, IEA
- tRNA-Gly: involved in, IEA
- tRNA-His: involved in, IEA
- tRNA-Ile: involved in, IEA
- tRNA-Leu: involved in, IEA
- tRNA-Met: involved in, IEA
- tRNA-Phe: involved in, IEA
- tRNA-Pro: involved in, IEA
- tRNA-Ser: involved in, IEA
- tRNA-Sup (TTA) (tRNA-Sup-TTA-1-1): involved in, IEA
- tRNA-Trp: involved in, IEA
- tRNA-Try: involved in, IEA
- tRNA-Tyr: involved in, IEA
- tRNA-Und (NNN) (tRNA-Und-NNN-1-1): involved in, IEA
- tRNA-Val: involved in, IEA

Further genes annotated to more specific terms (154):
A0A287B6Z9 A0A287BHR5 A0A5G2QST0 A0A8D0ZHN3 A0A8W4F8X4 A0A8W4FCJ8 A0A8W4FH38 A0A8W4FIH2 A0A8W4FLJ0 AARS1 AARS2 AARSD1 ABCF1 ANKZF1 ASCC2 ASCC3 CARS1 CARS2 CDKAL1 CHCHD1 DALRD3 DAP3 DARS1 DARS2 DDRGK1
DDX3X DENR DHX29 DHX33 DRG1 DRG2 EARS2 EEF1A2 EEF1B2 EEF1D EEFSEC EIF1 EIF1B EIF2B1 EIF2B2 EIF2B5 EIF2D EIF2S1 EIF2S2 EIF2S3 EIF2S3B EIF3A EIF3C EIF3D EIF3E
EIF3F EIF3G EIF3H EIF3I EIF3J EIF3K EIF3L EIF3M EIF4A1 EIF4E EIF4E1B EIF4E2 EIF4E3 EIF4G2 EIF4G3 EIF5 EIF5A EIF5A2 EIF5B EIF6 ELAC1 ETF1 F1RNZ2 F1SBK3 FARS2
FARSA FARSB FASTKD2 FTSJ1 GADD45GIP1 GARS1 GATB GATC GCN1 GIGYF2 GTPBP1 GTPBP2 HARS1 HARS2 HEMK1 I3LLC8 IARS1 IARS2 KARS1 KLHDC10 LARS1 LARS2 LOC100624149 LOC100738684 LOC102161719
LOC110261142 LRRC47 LTN1 MARS1 MARS2 MCTS1 MRPL43 MRPL44 MRPL58 MRPS27 MRPS34 MRPS35 MTFMT MTIF2 MTIF3 MTRES1 MTRF1 MTRF1L MTRFR NARS2 NEMF PARS2 PELO PTCD3 PTRH1
RACK1 RARS2 RNF14 RNF25 RPLP0 RPLP2 SARS1 SARS2 SAYSD1 SECISBP2 SECISBP2L SLBP TARS1 TARS2 TARS3 TRIP4 TRNAU1AP TRNT1 TSFM TUFM UFL1 UFSP2 USP10 VARS1 VARS2
WARS2 YARS1 YARS2 ZNF598
